Organism: Mus musculus
Source: miEAA, miRTarBase mature

microRNAs (4):
- mmu-miR-149-5p
- mmu-miR-136-5p
- mmu-miR-124-3p
- mmu-miR-7b-5p

microRNA set: Slc44a2
